Relations of Homo sapiens CCDC13 in MSigDB transcription factor motif sets, through Pathway Commons

CCDC13 has its expression controlled by RFX1.